Relations of Homo sapiens IL13 in curated interaction databases, through Pathway Commons

IL13 interacts with C2CD5 (BioGRID) [PMID 33961781]; CFTR (IntAct) [PMID 35156780]; CGN (BioGRID) [PMID 33961781]; FIBP (BioGRID) [PMID 33961781]; IL13RA1 (IntAct/DIP/BioGRID/HPRD) [PMID 8910586, 11278629, 11313257, 18243101, 20223216, 33961781]; IL13RA2 (IntAct/DIP/BioGRID/HPRD) [PMID 8663118, 11003391, 11313257, 20223216, 22952195, 23972995 and 1 more]; IL4R (IntAct/DIP/BioGRID/HPRD) [PMID 7721786, 11313257, 11709756, 18243101, 22952195, 33961781]; MAN1B1 (BioGRID) [PMID 33961781]; MAP9 (BioGRID) [PMID 33961781]; PIK3R1 (HPRD) [PMID 9139718]; PLEKHG3 (BioGRID) [PMID 33961781]; PPP1R9A (BioGRID) [PMID 33961781]; S100P (BioGRID) [PMID 36233301]; SPTB (BioGRID) [PMID 33961781]; TMEM219 (IntAct) [PMID 27629921]; TMEM94 (BioGRID) [PMID 33961781]; VCAM1 (HPRD) [PMID 7521694].